Gene set: RRP7A
Species: Homo sapiens
Database: Harmonizome dataset Pathway Commons Protein-Protein Interactions
Description: ribosomal RNA processing 7 homolog A (S. cerevisiae).  (NCBI Entrez Gene Database, 27341)
Link: http://www.ncbi.nlm.nih.gov/gene/27341
Set type: interacting protein
Association: protein-protein associations from low-throughput or high-throughput protein-protein interaction data
Measurement: association by data aggregation

Genes (25):
U2AF2, RBM39, HP1BP3, HNRNPM, MPG, TPR, HNRNPC, MAPK6, DDX21, MYBBP1A, EBNA1BP2, RNF2, MATR3, NFIA, HNRNPU, SIRT7, ACIN1, U2AF1, UBC, SNU13, NCSTN, NOLC1, RANBP2, UPF2, GNL3
